# Isx (intestine specific homeobox)

Organism: Mus musculus
Source: DoRothEA, low-confidence levels D and E
Confidence scale: A (highest, curated) to E (lowest, predicted from motifs or co-expression)

Confidence E, positive mode of regulation (814):
1110004F10Rik, 1110065P20Rik, 2610528J11Rik, 4933402J07Rik, 5730409E04Rik, Aadac, Abca7, Abcc12, Abcg8, Abtb3, Acsf3, Acsl1, Actl9, Actrt2, Adam2, Adam30, Add1, Adgb, Adgrg7, Adh1, Adh7, Afm, Agpat4, Agr2, Agr3,
Agxt2, Ahsg, AK157302, Akap9, Akp3, Akt2, Aldh1a2, Aldh1b1, Allc, Alpi, Alppl2, Ambra1, Anapc4, Ankle2, Ankrd28, Aoah, Aoc1, Aoc1l1, Aoc1l2, Aoc1l3, Apba2, Apcs, Apip, Apoa4, Apoa5,
Apoc3, Apof, Apol6, App, Aqp8, Aqp9, Arfgef3, Arhgap18, Arhgap24, Arhgef18, Arid4b, Arl14, Arl16, Arl4a, Armcx1, Arx, Asb8, Atoh1, Atp12a, Atp4b, Atp6v0a1, Atp6v0a4, Atp9b, Avp, Awat2,
AY761185, B3gnt3, B3gnt6, B9d2, Banf2, Barhl1, BC005537, BC031181, Bcas3, Bcat1, Best2, Bloc1s5, Bltp1, Bnip5, Bod1, Bpifa1, Bpifa3, Bpifa5, Bpifb2, Brinp2, C1ql1, C8a, C8b, Ca1, Ca14,
Ca7, Cabs1, Calcoco1, Calm1, Calml3, Capn13, Caps2, Capza3, Casr, Catip, Cblc, Cblif, Cby2, Ccdc185, Ccdc187, Ccer1, Ccl24, Cct8, Cd164l2, Cd5l, Cdh1, Cdh17, Cdhr1, Cdk8, Cdsn,
Cdx1, Cdx2, Ceacam1, Ceacam10, Ceacam2, Cela3a, Cela3b, Cemip2, Cep350, Cep76, Ces3a, Ces3b, Cetn1, Cfap65, Chd1, Chia1, Chil3, Chil4, Chil5, Chil6, Chrd, Chrnb1, Cimip4, Clasp1, Clca1,
Cldn2, Cldn3, Cldn8, Clk3, Clps, Clrn3, Clstn3, Cma1, Cnga3, Cngb3, Col28a1, Col6a5, Colq, Copa, Coq10b, Cpeb4, Cpn1, Cpn2, Creb3l3, Crebrf, Crisp1, Crisp2, Crisp3, Crispld1, Crnn,
Cryl1, Csn1s1, Csn3, Csnk1g1, Cst9, Cstdc2, Ctse, Cyb5b, Cylc1, Cylc2, Cyp2c55, Cyp3a11, Cyp3a13, Cyp3a16, Cyp3a25, Cyp3a41a, Cyp3a41b, Cyp3a44, Cyp3a57, Cyp3a59, Cyp4f14, Cyp4f15, Cyp4f40, Dand5, Dcaf11,
Dcp1a, Ddc, Ddi1, Defa17, Defa2, Defa20, Defa21, Defa22, Defa23, Defa24, Defa25, Defa26, Defa27, Defa28, Defa29, Defa3, Defa30, Defa31, Defa32, Defa33, Defa34, Defa35, Defa36, Defa37, Defa38,
Defa39, Defa40, Defa41, Defa42, Defa43, Defa5, Defb36, Dele1, Dexi, Dhrs7c, Dhx35, Dicer1, Dkk2, Dmd, Dmrtb1, Dmrtc2, Dnah6, Dnajb8, Dnttip2, Dpp4, Dpp6, Dpp8, Dsg1a, Dsg1b, Dsg1c,
Dtd1, Dthd1, Duoxa2, Eif4g3, Elmo1, Elp1, Eml6, Enam, Eomes, Epcam, Eps8l3, Esrrb, Etfa, F9, Fabp1, Fabp2, Fabp6, Fam174c, Fam25a, Fam3d, Fas, Fat4, Fbxl7, Fbxo25, Fcamr,
Fetub, Fezf2, Fga, Fhod3, Fmr1nb, Foxa2, Foxa3, Foxp2, Frmd4a, Frmpd3, Fscb, Fshb, Fzd2, Gab1, Gabra4, Gabrg1, Garin3, Garin5b, Gas7, Gc, Gcdh, Gcg, Gdi2, Gh, Gip,
Gjd4, Gkn1, Gkn2, Gng13, Gng8, Gngt1, Golm1, Golt1b, Gp2, Gpa33, Gpbp1, Gpr143, Gpr15lg, Gramd1c, Grap2, Grk6, Gsk3b, Gstk1, Gtsf1l, Guca2a, Guca2b, Guf1, H2bc14, H3c15, H3c8,
Hand1, Hao1, Hao2, Hcrt, Hdgfl1, Hdhd2, Hepacam, Hepacam2, Herc4, Hfe, Hgd, Hipk3, Hivep3, Hmga1, Hmga1b, Hmgb4, Hmgcs2, Hmgn1, Hmmr, Hmx3, Hnf1b, Hnf4a, Hnf4g, Hoxb13, Hoxc11,
Hoxd13, Hoxd4, Hs3st6, Hsd17b2, Hspa9, Hspbap1, Htra4, Ifna1, Ifna11, Ifna12, Ifna13, Ifna14, Ifna15, Ifna16, Ifna2, Ifna4, Ifna5, Ifna6, Ifna7, Ifna9, Ifnab, Ift172, Il36a, Ildr1, Ilf3,
Inhba, Ins1, Ins2, Insc, Irx2, Isca1, Katnal2, Kcna1, Kcnj13, Kdm4c, Kif2b, Kif5b, Kif6, Kl, Klf14, Klk1, Klk12, Klk1b1, Klk1b11, Klk1b16, Klk1b21, Klk1b22, Klk1b24, Klk1b26, Klk1b27,
Klk1b3, Klk1b4, Klk1b5, Klk1b8, Klk1b9, Klk6, Krt20, Krt23, Krt25, Krt31, Krt32, Krt33a, Krt33b, Krt35, Krt6a, Krt6b, Krt71, Krt75, Krt79, Krt80, Krt82, Krtap1-5, Krtap11-1, Krtap3-1, Krtap3-2,
Krtap3-3, Krtap4-7, Krtap5-2, Krtap8-1, L3mbtl4, Laptm4a, Larp1, Lca5l, Ldah, Lgals4, Lhx3, Limk2, Lipf, Lman1l, Lmbrd2, Lmo2, Lonrf1, Lrch4, Lrrc19, Lrrc2, Lrrc23, Lrrc26, Lrrc31, Lrrc4b, Ltbp1,
Lypd4, Lypd8, Magee1, Malt1, Map1s, Map3k8, Mapk8, Marcks, Mbl2, Mcm9, Mdga1, Med8, Meox1, Mettl17, Mfap3l, Mgrn1, Miga2, Misp, Mllt3, Mllt6, Mogat2, Mpped2, Mroh2a, Mrpl51, Mrrf,
Ms4a12, Ms4a15, Ms4a3, Ms4a6b, Ms4a6c, Ms4a6d, Ms4a8a, Msh6, Msl1, Msmb, Mt4, Muc17, Mybpc1, Mycbp2, Myh3, Myh9, Myod1, Myog, Mysm1, Nagpa, Nav1, Ncapd2, Ncapg2, Neu1, Nfatc4,
Nfxl1, Nherf4, Nkain4, Nkapd1, Nkx2-2, Nkx2-3, Nmrk1, Npm2, Nr0b2, Nr1h4, Nr1i2, Nr5a1, Nrg1, Nrl, Ntf5, Nucb2, Nudt7, Nutm1, Nxpe4, Nxt2, Or10h28, Or13a1, Or13c3, Or2h1, Or2h1b,
Or2h2b, Or2h2c, Or2j3, Or2l5, Or52a5, Or52a5b, Or52w1, Or9q2, Oscp1, Otop2, Otop3, Otor, Otos, Ovch2, Ovol1, Ovol2, Padi3, Pank1, Parp2, Pcdh15, Pdcl2, Pde4c, Pde4d, Pdha2, Pdilt,
Pdzd2, Pepd, Pfdn4, Pgk2, Pglyrp2, Pglyrp3, Pglyrp4, Pias4, Picalm, Pigr, Pik3c2a, Pik3c3, Pip5k1b, Piwil2, Pklr, Plaa, Plaat3, Plcz1, Plekhg6, Pnlip, Pnpo, Pnrc1, Pou3f4, Ppp1r14d, Prdm10,
Prg4, Prkg1, Prodh2, Prpf4b, Prpf8, Prr15l, Prr30, Prr9, Prss1, Prss2, Prss3, Psmb1, Psme3, Psors1c2, Pth, Pth2, Ptpn13, Pyy, Rab3gap1, Ranbp9, Rbbp8nl, Recql, Reg1, Reg2, Reg3a,
Reg3b, Reg3d, Reg3g, Reg4, Rerg, Rex1bd, Rftn1, Rictor, Rims1, Rnf133, Rnf150, Rnf223, Rpl10l, Rps27a, Rps6kb1, Rptn, Rsad2, Rtbdn, Ryr1, Saa4, Sack1e, Samhd1, Scimp, Scn4b, Scn8a,
Sec14l1, Sec31a, Selenoo, Semg1, Serpina11, Serpina6, Serpina7, Serpinb11, Serpinb12, Serpinb3a, Serpinb3b, Serpinb3c, Serpinb3d, Serpini2, Sertm2, Sgms2, Shcbp1, Sis, Slc10a2, Slc13a2, Slc17a1, Slc17a2, Slc17a4, Slc17a6, Slc18a1,
Slc22a6, Slc24a5, Slc25a19, Slc26a3, Slc2a2, Slc30a10, Slc35d1, Slc35f4, Slc38a1, Slc44a4, Slc5a12, Slc6a19, Slc7a7, Slc7a8, Slco1b2, Slfn1, Slfn2, Slfn3, Slfn4, Smim24, Smtnl2, Snd1, Sostdc1, Sox3, Spaca1,
Spaca4, Spaca7, Spata16, Spata19, Spata3, Spata31d1a, Spata31d1b, Spata31d1c, Spata31d1d, Sphk1, Spink4, Spmip9, Sppl2c, Sprr4, Sptlc2, Sri, Ssxa1, Ssxb1, Ssxb10, Ssxb13, Ssxb2, Ssxb3, Ssxb5, Ssxb6, Ssxb8,
Ssxb9, Stambp, Stat1, Stat2, Stil, Stim2, Stk35, Ston2, Suclg2, Svs3a, Svs3b, Sycn, Syne1, Syt14, Szt2, Tal1, Tbata, Tbc1d10a, Tbc1d20, Tbc1d21, Tbc1d4, Tcp1, Tecta, Tesk2, Tex44,
Tex55, Tff1, Tff2, Tgm3, Tle3, Tlr4, Tlx1, Tm4sf20, Tm4sf5, Tmc5, Tmco5a, Tmem132d, Tmem161a, Tmem256, Tmem270, Tmem69, Tmem91, Tmigd1, Tmprss11a, Tmprss11e, Tmprss11f, Tmprss15, Tmprss2, Tnfrsf13b, Tnfrsf17,
Tnnc1, Tnp1, Tnrc6c, Tox2, Tpd52, Traf3ip2, Trdmt1, Trim15, Trim31, Trp53bp1, Trpd52l3, Try10, Try4, Try5, Tsga13, Tspan8, Ttc3, Tuba3a, Tubgcp4, Ubqln3, Ubr3, Ugt1a10, Ugt1a8, Ugt1a9, Ugt2a3,
Ugt3a1, Ugt3a2, Uhmk1, Ulbp1, Umod, Unc93a, Unc93a2, Uncx, Upf1, Ush1g, Usp1, Usp9y, Uty, Vgll4, Vil1, Vma22, Vps13a, Vps39, Vps54, Vps8, Vti1a, Vwa3a, Vwc2, Wdr25, Wdr35,
Xdh, Yif1b, Ywhaq, Zfp280d, Zfp382, Zfp644, Zfp655, Zfp78, Zg16, Zic3, Zic5, Zmynd11, Znrf4, Zpbp2
